NEFH (Homo sapiens): relations recorded in curated interaction databases

NEFH interacts with ADAR (IntAct) [PMID 22810585]; APP (IntAct) [PMID 32814053]; ASAH1 (BioGRID) [PMID 26186194]; C18orf21 (BioGRID) [PMID 33961781]; CCDC51 (IntAct/BioGRID) [PMID 26186194, 28514442]; CDC73 (BioGRID) [PMID 27462432]; CDK5 (HPRD) [PMID 10762698]; CERS3 (BioGRID) [PMID 33961781]; CUL1 (IntAct/BioGRID) [PMID 28514442]; DFFB (IntAct/BioGRID) [PMID 28514442]; DUSP7 (BioGRID) [PMID 26186194]; ERBB2 (IntAct/BioGRID) [PMID 31980649]; ESR2 (IntAct) [PMID 21182203]; FADD (BioGRID) [PMID 26186194]; FCF1 (IntAct/BioGRID) [PMID 28514442]; GAN (BioGRID) [PMID 26460568]; GLYR1 (BioGRID) [PMID 26186194]; GOT1 (BioGRID) [PMID 33961781]; GPATCH2L (IntAct/BioGRID) [PMID 28514442, 33961781]; GRB2 (IntAct/BioGRID) [PMID 24189400]; H1-1 (IntAct/BioGRID) [PMID 30021884]; HSD17B6 (BioGRID) [PMID 26186194]; HSPD1 (IntAct) [PMID 32814053]; INA (IntAct/BioGRID) [PMID 28514442, 33961781]; MAPK1 (HPRD) [PMID 9592082, 10762698].
NEFH interacts with MAPT (HPRD) [PMID 10762698]; MBNL1 (BioGRID) [PMID 33961781]; MT1M (BioGRID) [PMID 33961781]; NEFL (IntAct/BioGRID/HPRD) [PMID 9388258, 28514442, 33961781]; NEFM (IntAct/BioGRID/HPRD) [PMID 2557834, 10762698, 28514442, 33961781]; NEK4 (IntAct/BioGRID) [PMID 25798074]; NIFK (IntAct/BioGRID) [PMID 30021884]; PHAF1 (IntAct/BioGRID) [PMID 26186194, 28514442, 33961781]; PI4KA (IntAct/BioGRID) [PMID 28514442]; PI4KAP1 (BioGRID) [PMID 33961781]; PKN1 (BioGRID/HPRD) [PMID 8621664]; PRKAG2 (IntAct/BioGRID) [PMID 28514442]; PRSS16 (BioGRID) [PMID 33961781]; RFFL (BioGRID) [PMID 26186194]; SSUH2 (BioGRID) [PMID 33961781]; STXBP1 (HPRD) [PMID 12963086]; TARBP1 (IntAct/BioGRID) [PMID 28514442, 33961781]; TRIM25 (IntAct) [PMID 22810585]; WDR77 (BioGRID) [PMID 28977470].